RXR and RAR heterodimerization with other nuclear receptor
Rattus norvegicus, NCI-Nature Pathway Interaction Database, Enrichment Map gene sets

Note: members projected from human orthologs

Genes (24):
- Abca1 (ATP binding cassette subfamily A member 1)
- Bcl2 (BCL2, apoptosis regulator)
- Fam120b (family with sequence similarity 120 member B)
- Med1 (mediator complex subunit 1)
- Ncoa1 (nuclear receptor coactivator 1)
- Ncor2 (nuclear receptor co-repressor 2)
- Nr1h2 (nuclear receptor subfamily 1, group H, member 2)
- Nr1h3 (nuclear receptor subfamily 1, group H, member 3)
- Nr1h4 (nuclear receptor subfamily 1, group H, member 4)
- Nr4a1 (nuclear receptor subfamily 4, group A, member 1)
- Ppara (peroxisome proliferator activated receptor alpha)
- Ppard (peroxisome proliferator-activated receptor delta)
- Pparg (peroxisome proliferator-activated receptor gamma)
- Rara (retinoic acid receptor, alpha)
- Rarg (retinoic acid receptor, gamma)
- Rxra (retinoid X receptor alpha)
- Rxrb (retinoid X receptor beta)
- Rxrg (retinoid X receptor gamma)
- Srebf1 (sterol regulatory element binding transcription factor 1)
- Tgfb1 (transforming growth factor, beta 1)
- Thra (thyroid hormone receptor alpha)
- Thrb (thyroid hormone receptor beta)
- Tnf (tumor necrosis factor)
- Vdr (vitamin D receptor)
